# Abnormality of subcutaneous fat tissue

Organism: Homo sapiens
Source: Human Phenotype Ontology gene annotations

Genes with this phenotype in their diseases (1):
- ALG8 (ALG8 alpha-1,3-glucosyltransferase): ALG8-CDG (ORPHA:79325, occasional)

Further genes annotated to more specific terms (63):
ERCC8 TOP3A USP48 FBN1 ATP6V1A BMPR1A PLIN1 ERCC6 TGFB3 LMNA KCNJ6 ARMC5 SKI CDKN1B AKT1 SOX18 PIK3R1 PIK3CA MEN1 PRKAR1A PPP1R15B SLC25A24 NAA10 ATP6V1E1 BRAF
ADRA2A ATRX USP8 GNAS TP53 BSCL2 NR3C1 SLC2A2 ATP6V0A2 CDH23 TBL1XR1 PPARG LEMD2 PDE11A CAV1 ZMPSTE24 FH PRKACA TGFB1 PTEN H4C5 KDM1A FGFR1 GNB2 PMM2
TRMT10A POLR3A PTF1A INSR NOTCH3 RBM28 PORCN PHGDH KCNK9 ALMS1 IGF1R AGPAT2 CYP27B1

Identifier: HP:0001001
Synonyms: Abnormality of fatty tissue below the skin
Parent terms: is a Abnormal adipose tissue morphology; is a Generalized abnormality of skin
Child terms with annotated genes: Subcutaneous lipoma (6); Reduced subcutaneous adipose tissue (33); Yellow subcutaneous tissue covered by thin, scaly skin (1); Abnormal subcutaneous fat tissue distribution (9); Increased subcutaneous truncal adipose tissue (2); Dorsocervical fat pad (17)
